Organism: Homo sapiens
Source: miEAA, miRPathDB GO Biological process mature

microRNAs (58):
hsa-miR-124-3p, hsa-miR-185-5p, hsa-miR-29a-3p, hsa-miR-21-5p, hsa-miR-148a-3p, hsa-miR-205-5p, hsa-miR-125b-1-3p, hsa-miR-145-5p, hsa-miR-9-3p, hsa-miR-22-3p, hsa-miR-181a-5p, hsa-miR-199a-5p, hsa-miR-144-3p, hsa-miR-125b-5p, hsa-miR-23a-3p, hsa-miR-143-3p, hsa-miR-29b-3p, hsa-miR-339-3p, hsa-miR-140-5p, hsa-miR-26a-5p, hsa-miR-182-5p, hsa-miR-33a-5p, hsa-miR-429, hsa-miR-200c-3p, hsa-miR-29c-3p,
hsa-miR-1-3p, hsa-miR-141-3p, hsa-miR-126-3p, hsa-miR-448, hsa-miR-146a-5p, hsa-miR-206, hsa-miR-125a-5p, hsa-miR-133a-3p, hsa-miR-3177-3p, hsa-miR-663a, hsa-miR-200b-3p, hsa-miR-128-3p, hsa-miR-5003-5p, hsa-miR-138-5p, hsa-miR-155-5p, hsa-miR-96-5p, hsa-miR-221-3p, hsa-miR-451a, hsa-miR-130a-3p, hsa-miR-200a-3p, hsa-miR-223-3p, hsa-miR-33b-5p, hsa-miR-34a-5p, hsa-miR-181b-5p, hsa-miR-625-3p,
hsa-miR-27a-3p, hsa-miR-9-5p, hsa-miR-133b, hsa-miR-135a-5p, hsa-miR-1181, hsa-let-7f-2-3p, hsa-miR-139-5p, hsa-miR-106a-5p

microRNA set: response to peptide
